Organism: Homo sapiens
Source: Gene Ontology annotations
Aspect: biological process
Evidence codes: IDA direct assay; ISS sequence or structural similarity; TAS traceable author statement

Genes annotated directly (4):
- ST6GALNAC6 (ST6 N-acetylgalactosaminide alpha-2,6-sialyltransferase 6): involved in, IDA PMID:17123352
- B4GALNT1 (beta-1,4-N-acetyl-galactosaminyltransferase 1): involved in, TAS PMID:1601877
- ABCA2 (ATP binding cassette subfamily A member 2): involved in, ISS
- ST6GALNAC3 (ST6 N-acetylgalactosaminide alpha-2,6-sialyltransferase 3): involved in, IDA PMID:17123352

Further genes annotated to more specific terms (64):
SPTLC1, FUT2, UGT8, SPTLC2, NEU3, ST8SIA2, ST6GALNAC5, TM9SF2, ST8SIA6, A4GALT, GBA1, UGCG, B3GALT1, SPTSSA, ST3GAL1, LARGE1, GBA2, B4GALT6, GLB1, ST3GAL5, NEU1, ST8SIA1, ST8SIA3, SUMF2, KDSR,
NEU2, B4GALT5, HEXB, DEGS1, ST8SIA4, FUT4, CLN6, M6PR, A3GALT2, B4GALT4, ST8SIA5, NEU4, CERK, ST3GAL2, GM2A, LCT, SMPD1, PSAP, B4GALT3, FUT1, ARSA, B3GNT5, HEXA, GBA3, B3GALT2,
GLA, ST6GALNAC4, GALC, ENPP7, FA2H, SUMF1, FUT6, CERS2, GAL3ST1, PLEKHA8, B3GALNT1, B3GALT4, ST3GAL3, FUT9

GO term: glycosphingolipid metabolic process
The chemical reactions and pathways involving glycosphingolipids, any compound with residues of sphingoid and at least one monosaccharide.
Identifier: GO:0006687
Synonyms: glycosphingolipid metabolism
Parent terms: is a glycolipid metabolic process; is a sphingolipid metabolic process
Child terms with annotated genes: ganglioside metabolic process (28); globoside metabolic process (2); glycosylceramide metabolic process (16); glycosphingolipid biosynthetic process (42); glycosphingolipid catabolic process (21)
